Organism: Homo sapiens
Source: miEAA, GO Annotations indirect mature

microRNAs (70):
- hsa-miR-5089-5p
- hsa-let-7a-5p
- hsa-miR-301a-3p
- hsa-miR-219b-3p
- hsa-miR-4266
- hsa-miR-504-3p
- hsa-miR-1305
- hsa-miR-199a-3p
- hsa-miR-7847-3p
- hsa-miR-585-3p
- hsa-miR-6893-5p
- hsa-miR-205-5p
- hsa-miR-4423-5p
- hsa-miR-3666
- hsa-miR-1268a
- hsa-miR-744-5p
- hsa-miR-130a-3p
- hsa-miR-30c-5p
- hsa-miR-30e-5p
- hsa-miR-619-5p
- hsa-miR-150-5p
- hsa-miR-582-3p
- hsa-miR-302f
- hsa-miR-1268b
- hsa-miR-199b-3p
- hsa-miR-6778-3p
- hsa-miR-98-5p
- hsa-miR-6851-5p
- hsa-miR-26b-5p
- hsa-let-7c-5p
- hsa-miR-122-5p
- hsa-miR-4768-3p
- hsa-miR-1236-3p
- hsa-miR-3689d
- hsa-miR-769-5p
- hsa-miR-4722-5p
- hsa-miR-4295
- hsa-miR-6134
- hsa-miR-545-5p
- hsa-miR-6515-3p
- hsa-miR-4670-5p
- hsa-miR-3129-5p
- hsa-miR-6790-3p
- hsa-miR-30a-5p
- hsa-miR-32-3p
- hsa-miR-6808-5p
- hsa-miR-17-5p
- hsa-miR-30d-5p
- hsa-miR-181c-3p
- hsa-miR-4779
- hsa-miR-744-3p
- hsa-miR-6885-3p
- hsa-miR-106a-3p
- hsa-miR-3140-3p
- hsa-miR-301b-3p
- hsa-miR-130b-3p
- hsa-miR-6501-5p
- hsa-miR-3135b
- hsa-miR-940
- hsa-miR-335-5p
- hsa-miR-6814-5p
- hsa-miR-4430
- hsa-miR-30b-5p
- hsa-miR-582-5p
- hsa-miR-4695-5p
- hsa-miR-6880-5p
- hsa-miR-1827
- hsa-miR-454-3p
- hsa-miR-3652
- hsa-miR-335-3p

microRNA set: regulation of lysosomal lumen pH (GO:0035751)
